# cAMP binding

Organism: Xenopus laevis
Source: Gene Ontology annotations
Aspect: molecular function
Evidence codes: IEA electronic annotation; ISS sequence or structural similarity

Binding to cAMP, the nucleotide cyclic AMP (adenosine 3',5'-cyclophosphate).

Genes annotated directly (3):
- gpr157.L (G protein-coupled receptor 157 L homeolog): enables, IEA
- nme3.L (NME/NM23 nucleoside diphosphate kinase 3 L homeolog): enables, ISS
- nme3.S (NME/NM23 nucleoside diphosphate kinase 3 S homeolog): enables, ISS

Identifier: GO:0030552
Synonyms: 3',5' cAMP binding; 3',5'-cAMP binding; adenosine 3',5'-cyclophosphate binding; cyclic AMP binding
Parent terms: is a cyclic nucleotide binding; is a adenyl ribonucleotide binding; is a anion binding
